protein demethylation
Candida albicans SC5314, Gene Ontology annotations

The removal of a methyl group, from a protein amino acid. A methyl group is derived from methane by the removal of a hydrogen atom.

Identifier: GO:0006482
Synonyms: protein amino acid demethylation
Parent terms: is a protein dealkylation; is a demethylation
Aspect: biological process
Evidence codes: IEA electronic annotation

Genes annotated directly (1):
- PPE1 (carboxylesterase-mitochondrial 37S ribosomal protein YmS2): acts upstream of or within, IEA
